# response to manganese ion

Organism: Gallus gallus
Source: Gene Ontology annotations
Aspect: biological process
Evidence codes: IEA electronic annotation

Any process that results in a change in state or activity of a cell or an organism (in terms of movement, secretion, enzyme production, gene expression, etc.) as a result of a manganese ion stimulus.

Genes annotated directly (1):
- ADAM9 (ADAM metallopeptidase domain 9): involved in, IEA

Further genes annotated to more specific terms (2):
ATP13A2, LRRK2

Identifier: GO:0010042
Synonyms: response to manganese
Parent terms: is a response to metal ion
Child terms with annotated genes: cellular response to manganese ion (2)
